GO term: regulation of postsynaptic density assembly
Species: Mus musculus
Database: Gene Ontology annotations
Description: Any process that modulates the frequency, rate or extent of postsynaptic density assembly, the aggregation, arrangement and bonding together of a set of components to form a postsynaptic density.
Identifier: GO:0099151
Parent terms: is a regulation of postsynaptic specialization assembly; is a regulation of excitatory synapse assembly; is a regulation of postsynaptic density organization
Regulates: regulates postsynaptic density assembly
Aspect: biological process
Evidence codes: IBA biological aspect of ancestor; IDA direct assay; IEA electronic annotation; IMP mutant phenotype; ISO sequence orthology; ISS sequence or structural similarity

Genes annotated directly (18):
- Ptprd (protein tyrosine phosphatase receptor type D): involved in, IDA (occurs in glutamatergic synapse; occurs in cerebral cortex) PMID:22357843; IMP (occurs in glutamatergic synapse; occurs in cerebral cortex) PMID:22357843; ISO; IEA
- Ptprs (protein tyrosine phosphatase receptor type S): involved in, IDA (occurs in glutamatergic synapse; occurs in hippocampal formation) PMID:21262467; IMP (occurs in glutamatergic synapse; occurs in hippocampal formation) PMID:21262467; ISO; IEA
- Caskin1 (CASK interacting protein 1): involved in, IDA (occurs in glutamatergic synapse; occurs in hippocampal formation) PMID:31727973; IMP (occurs in glutamatergic synapse; occurs in hippocampal formation) PMID:31727973; IBA
- Nlgn1 (neuroligin 1): involved in, IDA (occurs in glutamatergic synapse; occurs in hippocampal formation) PMID:32324534; IMP (occurs in glutamatergic synapse; occurs in hippocampal formation) PMID:32324534
- Ptk2b (PTK2 protein tyrosine kinase 2 beta): involved in, IDA (occurs in glutamatergic synapse; occurs in hippocampal formation) PMID:28555636; IMP (occurs in glutamatergic synapse; occurs in hippocampal formation) PMID:28555636
- Abi3 (ABI family member 3): involved in, ISS
- Lrrc4b (leucine rich repeat containing 4B): involved in, IBA; ISO; IEA
- Grid2 (glutamate receptor, ionotropic, delta 2): involved in, IDA (occurs in glutamatergic synapse; occurs in cerebellum) PMID:20395510; IMP (occurs in glutamatergic synapse; occurs in cerebellum) PMID:20395510
- Il1rap (interleukin 1 receptor accessory protein): involved in, IDA (occurs in glutamatergic synapse; occurs in cerebral cortex) PMID:22357843; IMP (occurs in glutamatergic synapse; occurs in cerebral cortex) PMID:22357843
- Fgfr1 (fibroblast growth factor receptor 1): involved in, IDA (occurs in glutamatergic synapse; occurs in hippocampal formation) PMID:32324534; IMP (occurs in glutamatergic synapse; occurs in hippocampal formation) PMID:32324534
- Lrfn1 (leucine rich repeat and fibronectin type III domain containing 1): involved in, ISO; IEA
- Nrxn1 (neurexin I): involved in, IDA (occurs in glutamatergic synapse; occurs in cerebellum) PMID:21410790; IMP (occurs in glutamatergic synapse; occurs in cerebellum) PMID:21410790
- Lrrtm2 (leucine rich repeat transmembrane neuronal 2): involved in, ISO; IEA
- Lrfn4 (leucine rich repeat and fibronectin type III domain containing 4): involved in, IDA (occurs in glutamatergic synapse; occurs in hippocampal formation) PMID:20410109; IMP (occurs in glutamatergic synapse; occurs in hippocampal formation) PMID:20410109; IBA
- Prickle1 (prickle planar cell polarity protein 1): involved in, IDA (occurs in glutamatergic synapse; occurs in hippocampal formation) PMID:34613779; IMP (occurs in glutamatergic synapse; occurs in hippocampal formation) PMID:34613779
- Cbln1 (cerebellin 1 precursor protein): involved in, IDA (occurs in glutamatergic synapse; occurs in cerebellum) PMID:20395510; IMP (occurs in glutamatergic synapse; occurs in cerebellum) PMID:20395510
- Lats1 (large tumor suppressor): involved in, ISO; IEA
- Prickle2 (prickle planar cell polarity protein 2): involved in, IDA (occurs in glutamatergic synapse; occurs in hippocampal formation) PMID:23711981; IMP (occurs in glutamatergic synapse; occurs in hippocampal formation) PMID:23711981; IDA (occurs in glutamatergic synapse; occurs in hippocampal formation) PMID:34613779; IMP (occurs in glutamatergic synapse; occurs in hippocampal formation) PMID:34613779; 1 more

Genes annotated directly: involved in, ISO (5):
- Cript (cysteine-rich PDZ-binding protein)
- Iqsec2 (IQ motif and Sec7 domain 2)
- Abi3bp (ABI family member 3 binding protein)
- Sipa1l1 (signal-induced proliferation-associated 1 like 1)
- Lrrtm1 (leucine rich repeat transmembrane neuronal 1)
